# pancreatic ductal carcinoma cell

Organism: Homo sapiens
Source: Harmonizome dataset TISSUES Text-mining Tissue Protein Expression Evidence Scores
Set type: tissue
Association: protein-tissue associations from automated text-mining of biomedical literature
Measurement: association by text-mining

Carcinoma that arises from the pancreatic ducts. It accounts for the majority of cancers derived from the pancreas. (BRENDA Tissue and Enzyme Source Ontology, BTO_0002363)

Genes (294):
CFTR BRCA2 SMAD4 RAD51 KRAS PEX6 MUC4 NRAS MUC1 HNRNPCL1 ZNF462 HRAS NLRP2 CLCA2 ST3GAL3 AKT1 CLCA1 CLCA4 TNFSF10 CASP3 USP11 ST3GAL4 VAMP5 MSLN SPINK1
KCNT2 PRSS1 ZG16B CDH1 BRCA1 EGFR FANCG DYM KCNT1 TP53 NEK9 PARP1 TGFBR1 TGFB1 RAD51C WSB1 PFDN5 PROM1 FANCC MPZL2 ANO1 SMAD2 CDKN2A XIAP KCNN4
GRP NEK6 TMPRSS15 CD24 NTS SLC26A2 CASP9 TGFBR2 CA2 SSR2 P2RY2 RNF8 PTPN13 LGALS1 KCNK5 CBX7 KCNH5 SHH TNFRSF10C ADAM9 CDH2 BAX XRCC3 DCK CA4
SEC61A1 KCNH2 GIT2 CLDN4 CCND1 FANCD2 BCL2L1 GLI1 SLC26A3 NANS C1GALT1C1 ANXA5 PSCA ZCCHC7 ERBB2 P2RY6 LSM1 MAL2 KRT18 CD44 NDRG1 MMP9 SLC26A5 S100A8 PLCZ1
ADGRG1 CXCR4 MUC2 CDKN1A DNMT3B OCLN S100A4 SON SSTR5 RGS11 B3GALNT1 SMAD7 SLC29A1 PRKD1 GRPR CD74 CEACAM6 REV1 ABCC3 TYMS INSIG2 MIR10A PRKDC OGFR CASP8
TFAP2A XRCC2 IL6ST COL14A1 OLFM4 CYTIP NFKBIA SST L1CAM MGMT LAMP2 FN1 UPRT PPAN-P2RY11 P2RY11 MVD EPS8 SLC28A1 ZEB1 NMBR EFNA3 SMAD3 RNASE1 MRPS7 HHIP
ABCC5 ABCC4 EXO1 SIM2 BRS3 EPCAM SMO MIR10B HDGF IGHV3-30 HOXA3 SCGB1D1 ADAM8 DEK EZH2 SLC26A6 SKI SSTR2 IDH3B USP9X PLAU PTCH1 UCK2 CCNG1 KRT7
SIM1 S100A11 MMP2 ATR RAP1B CASP7 MEGF6 FGFR1 VEGFA AGR2 RAD52 ACVR1 BUB1 TMSB10 FBXW7 SYCN CCNE1 CDX1 HAVCR1 BGN KIF11 MAZ MIR210 ATP6V0A1 HNRNPA2B1
SFRP4 HOXB7 GNE SORT1 LDHAL6A S100A6 PCNA TRPM8 SDC4 NGF LDHB SKP2 SPP1 LMAN1 BEST1 MST1 ENO1 RORC RIGI RAD50 PAX4 CHPF UGT8 MIR191 STK11
S100G LDHA CHEK1 SLC4A4 FRZB EPHB2 MIR146A IL2RG ATIC CX3CR1 FOXP2 FASN P2RX4 NEUROG3 COL6A1 SDC2 FOXM1 MAP2K3 DUOX2 RPE65 GLI2 HDAC3 MUC16 CAMK2B FADD
ATF6 P2RX1 GLI3 ARHGEF1 CLDN3 CDX2 RRM2 GSN SREBF1 CIITA PXN P2RX2 TYMP TPI1 FXYD5 ACVR2A E2F3 RNASEH2A GLP1R SFRP1 LGALS3BP ADH1A B4GALT6 ACVR1B DKK2
CDSN PIGR AQP8 STAT3 LIG1 TFG MDK MNT TNF S100A9 CDK6 CXCL8 ADA ALOX12 KAT5 EGR3 PSAP MNX1 PAFAH1B1
